Organism: Homo sapiens
Source: Harmonizome dataset DisGeNET Gene-Disease Associations
Set type: disease
Association: gene-disease associations curated from genetic association studies
Measurement: genetic association by data aggregation from genome-wide association and other genetic association studies

Genes (88):
DUX4, DCTN1, WT1, DES, HEBP1, SMARCA1, SQSTM1, PDGFRA, CCND1, HDLBP, SMN2, SLBP, ZC3H7B, ATF1, ALK, ANO1, YWHAE, TP53, TNFRSF8, HNRNPA1, TNF, MT-CO2, IL1R1, BRAF, NTRK3,
MIB1, NKX2-1, TP63, RBPMS, ERBB2, AZU1, USP6, TFG, CD34, SMARCB1, HMGA2, COIL, EML4, IGF1R, CD274, NHS, IGFBP5, ATIC, SMUG1, SETMAR, ROS1, NPM1, FN1, EWSR1, ETV6,
CR2, VIM, SMN1, TPM4, CARS1, MKI67, SEC31A, IL6, KIT, RANBP2, RTL1, SMARCA4, PTGS2, TPM3, ACE, CDKN2A, CCN2, BCOR, SLPI, NAB2, MDM2, TNS1, STAT6, WDR48, CCL2,
PIK3CA, STAM2, ACVRL1, LAG3, TIMP3, RET, ESR1, CDK4, CLTC, ACTB, AMACR, NTRK1, TFE3

Gene list: Inflammatory Myofibroblastic Tumor
Link: https://www.disgenet.org/browser/0/1/0/C0334121
